Disease: congenital nongoitrous hypothyroidism 6
Species: Homo sapiens
Database: GenCC gene-disease validity submissions
Identifier: MONDO:0013757

Genes (1):
- THRA (thyroid hormone receptor alpha): strong (autosomal dominant, Labcorp Genetics (formerly Invitae)) PMID:11734632 PMID:22168587; strong (autosomal dominant, PanelApp Australia) PMID:24847459 PMID:25135573; definitive (autosomal dominant, G2P) PMID:22168587 PMID:22494134
